cardiac muscle hypertrophy in response to stress (GO:0014898)
Rattus norvegicus, miEAA, GO Annotations indirect mature

microRNAs (5):
- rno-miR-1-3p
- rno-miR-133a-3p
- rno-miR-133b-3p
- rno-miR-290
- rno-miR-499-5p
